Organism: Mus musculus
Source: miEAA, miRWalk GO mature

microRNAs (8):
mmu-miR-26a-5p, mmu-miR-24-3p, mmu-miR-149-5p, mmu-miR-17-5p, mmu-miR-340-5p, mmu-miR-122-5p, mmu-let-7b-5p, mmu-miR-30e-5p

microRNA set: GO0015181 arginine transmembrane transporter activity
